Organism: Homo sapiens
Source: miEAA, GO Annotations indirect mature

microRNAs (36):
hsa-let-7b-5p hsa-miR-1262 hsa-miR-192-5p hsa-miR-3116 hsa-miR-33a-5p hsa-miR-3613-3p hsa-miR-3690 hsa-miR-371a-5p hsa-miR-371b-5p hsa-miR-372-5p hsa-miR-373-5p hsa-miR-3913-3p hsa-miR-4432 hsa-miR-4433a-3p hsa-miR-451b hsa-miR-4638-3p hsa-miR-4668-5p hsa-miR-4695-5p hsa-miR-4696 hsa-miR-4701-3p hsa-miR-4733-5p hsa-miR-4768-3p hsa-miR-4793-3p hsa-miR-489-3p hsa-miR-508-5p
hsa-miR-616-5p hsa-miR-6501-3p hsa-miR-6512-3p hsa-miR-661 hsa-miR-6720-5p hsa-miR-6736-5p hsa-miR-6742-3p hsa-miR-6776-5p hsa-miR-6849-3p hsa-miR-766-3p hsa-miR-7703

microRNA set: cardiac ventricle development (GO:0003231)
